Organism: Homo sapiens
Source: Gene Ontology annotations
Aspect: molecular function
Evidence codes: EXP inferred from experiment; IBA biological aspect of ancestor; IDA direct assay; IEA electronic annotation; IMP mutant phenotype; ISS sequence or structural similarity; TAS traceable author statement

Genes annotated directly (9):
- ABCB6 (ATP binding cassette subfamily B member 6 (LAN blood group)): enables, IMP PMID:23792964; IDA PMID:27507172; IEA; ISS
- ABCC5 (ATP binding cassette subfamily C member 5): enables, IMP PMID:15345330; IEA; IBA
- ABCC10 (ATP binding cassette subfamily C member 10): enables, IDA PMID:23087055; IEA
- ABCB10 (ATP binding cassette subfamily B member 10): enables, IDA (has input biliverdin) PMID:34011630; IDA (has input biliverdin) PMID:37041204; IEA
- ABCC3 (ATP binding cassette subfamily C member 3): enables, TAS; IEA
- ABCC4 (ATP binding cassette subfamily C member 4 (PEL blood group)): enables, TAS; IEA; IBA
- ABCC1 (ATP binding cassette subfamily C member 1 (ABCC1 blood group)): enables, EXP PMID:7961706; IDA PMID:7961706; IDA PMID:9281595; TAS; 1 more
- ABCA8 (ATP binding cassette subfamily A member 8): enables, IMP PMID:29300488; IEA; ISS
- ABCC2 (ATP binding cassette subfamily C member 2): enables, TAS; IEA

Genes annotated directly: enables, IEA (29):
- ABCA1 (ATP binding cassette subfamily A member 1)
- ABCA10 (ATP binding cassette subfamily A member 10)
- ABCA12 (ATP binding cassette subfamily A member 12)
- ABCA13 (ATP binding cassette subfamily A member 13)
- ABCA2 (ATP binding cassette subfamily A member 2)
- ABCA3 (ATP binding cassette subfamily A member 3)
- ABCA4 (ATP binding cassette subfamily A member 4)
- ABCA5 (ATP binding cassette subfamily A member 5)
- ABCA6 (ATP binding cassette subfamily A member 6)
- ABCA7 (ATP binding cassette subfamily A member 7)
- ABCA9 (ATP binding cassette subfamily A member 9)
- ABCB1 (ATP binding cassette subfamily B member 1)
- ABCB11 (ATP binding cassette subfamily B member 11)
- ABCB4 (ATP binding cassette subfamily B member 4)
- ABCB5 (ATP binding cassette subfamily B member 5)
- ABCB7 (ATP binding cassette subfamily B member 7)
- ABCB8 (ATP binding cassette subfamily B member 8)
- ABCB9 (ATP binding cassette subfamily B member 9)
- ABCD1 (ATP binding cassette subfamily D member 1)
- ABCD2 (ATP binding cassette subfamily D member 2)
- ABCD3 (ATP binding cassette subfamily D member 3)
- ABCD4 (ATP binding cassette subfamily D member 4)
- ABCG1 (ATP binding cassette subfamily G member 1)
- ABCG2 (ATP binding cassette subfamily G member 2 (JR blood group))
- ABCG4 (ATP binding cassette subfamily G member 4)
- ABCG5 (ATP binding cassette subfamily G member 5)
- ABCG8 (ATP binding cassette subfamily G member 8)
- TAP1
- TAP2

Genes annotated directly: enables, IEA; IBA (6):
ABCC11, ABCC12, ABCC9, ABCC6, ABCC8, CFTR

Further genes annotated to more specific terms (7):
- ATP13A3 (ATPase 13A3)
- ATP13A1 (ATPase 13A1)
- ATP13A2 (ATPase cation transporting 13A2)
- ATP13A4 (ATPase 13A4)
- SLC36A1 (solute carrier family 36 member 1)
- LMBRD1 (LMBR1 domain containing 1)
- RALBP1 (ralA binding protein 1)

GO term: ABC-type transporter activity
Primary active transporter characterized by two nucleotide-binding domains and two transmembrane domains. Uses the energy generated from ATP hydrolysis to drive the transport of a substance across a membrane.
Identifier: GO:0140359
Synonyms: ABC transporter; ABC-type efflux permease activity; ABC-type efflux porter activity; ABC-type transmembrane transporter activity; ABC-type uptake permease activity; ATP binding cassette transporter
Parent terms: is a ATPase-coupled transmembrane transporter activity
Child terms with annotated genes: ABC-type xenobiotic transporter activity (14); ABC-type manganese transporter activity (1); ABC-type polyamine transporter activity (3); ABC-type vitamin B12 transporter activity (3); ABC-type oligopeptide transporter activity (1); ABC-type glutathione S-conjugate transporter activity (8); ABC-type bile acid transporter activity (4); ABC-type heme transporter activity (1); ABC-type peptide transporter activity (3); ABC-type fatty-acyl-CoA transporter activity (1); ABC-type sterol transporter activity (2); ABC-type alkanesulfonate transporter transporter activity (1); ABC-type iron-sulfur cluster transporter activity (1); ABC-type 3',5'-cyclic GMP transmembrane transporter activity (3)
